RLF (Homo sapiens): relations recorded in MSigDB transcription factor motif sets

RLF has its expression controlled by ARNT; CEBPA; CUX1; E4F1; MAX; MYC; NF1; TFDP1; ZBTB14.